daf-12 (Nuclear hormone receptor HR3;Nuclear hormone receptor family member daf-12) (part 1 of 3)
Caenorhabditis elegans, TF2DNA, genes with a predicted binding site upstream

Predicted targets (6948):
fnta-1, deg-3, Y106G6E.1, clec-254, sri-36, ZK973.8, fbxb-72, acy-2, lec-6, C10A4.7, T08H10.3, F11E6.4, ZC204.13, dsl-6, hsp-43, C44B11.6, fipp-1, T23B5.4, hda-10, lin-48, par-5, F48A11.4, mix-1, F36F12.7, F35A5.5,
rpn-13, col-111, chil-6, ZC412.5, cwp-5, hil-4, cysl-1, H06A10.1, F59B10.4, T03F6.7, sri-26, F22E5.21, F32D8.8, F44E5.1, col-9, F52G3.5, abf-1, C17E4.19, gos-28, nspb-11, C47B2.2, B0432.8, C08B6.14, F41E6.12, his-26,
W04E12.3, agt-2, npr-7, atg-13, eif-3.G, cdk-4, Y39G8B.2, nekl-1, npp-5, F17C11.13, nlp-26, mrpl-16, Y32G9A.13, T28B8.1, Y49A3A.4, pqn-63, F32D8.15, dapk-1, abu-7, hpa-2, bath-30, best-25, F20G2.1, popl-7, F32B4.5,
C49D10.7, ZC477.10, srz-64, set-6, fbxa-4, Y51B9A.6, cutl-13, pqn-59, hdl-2, tads-1, F01G12.6, wdr-31, F25B3.2, glrx-22, gpcp-1, ncam-1, vab-8, K07F5.15, akir-1, F55B11.2, cyp-34A8, Y61A9LA.7, dpm-1, ctl-1, ZK899.3,
cct-6, ndx-6, Y56A3A.33, deps-1, K08D8.3, mai-1, F44A2.7, H05L14.2, Y73B6A.6, ZK546.4, T23B3.5, C05D10.4, igcm-2, gei-1, nstp-6, T10B11.4, C17E4.10, klp-17, rog-1, str-52, nhr-205, asns-2, unc-83, F46C5.7, ddo-3,
ipmk-1, fbxa-62, CD4.1, acp-7, clec-164, W01D2.3, K07A1.17, mdt-4, C44B9.2, C36C5.4, lgc-25, C29E4.13, acs-16, K12B6.11, rab-10, hzl-1, Y32F6A.4, atp-3, clc-32, phf-34, misc-1, cutl-9, F53B1.8, znfx-1, wrt-3,
Y47G6A.18, C17F4.3, sec-16A.2, F34D10.3, shl-1, fbxa-59, mmaa-1, Y39F10C.3, spp-30, sri-5, F35E12.2, casc-3, ZK1320.5, zig-2, F10G2.1, T04A8.7, fbxa-211, ZK105.3, dnj-8, nep-10, epg-8, Y48C3A.1, bca-2, F55A11.1, F38B7.10,
shk-1, srxa-6, srh-111, K02F3.9, dnj-20, egl-10, chpf-1, M04C9.3, snr-5, ugt-64, sre-3, dnj-28, cyp-13A7, clpr-1, sir-2.2, H12I13.2, T13G4.4, oac-29, dhhc-10, edc-4, W04E12.5, F36G3.1, stn-2, wdr-5.3, C06G1.5,
agl-1, etr-1, Y39H10B.3, soc-3, nas-36, Y19D10A.10, C01B10.3, nlp-21, mboa-7, Y52B11A.4, F20G4.2, srab-20, ptp-1, C03H5.6, F17H10.2, F45D11.14, H25K10.2, nssp-56, fbxc-44, spv-1, erp-44.2, F07E5.7, H14N18.4, Y116A8B.4, K04A8.10,
K11H12.10, pud-1.2, mrpl-28, mml-1, tbx-37, chat-1, zhp-1, gst-35, pat-12, vps-37, nhr-222, math-27, F32B4.2, T20D4.16, grl-27, srh-264, clec-263, trap-3, F14F3.5, aps-2, flp-18, flp-13, F49C5.5, C01B9.1, srt-42,
gar-3, F46H5.7, cisd-3.1, fasn-1, atn-1, Y75B8A.23, mec-18, atg-4.1, F25A2.1, B0035.15, C31G12.1, ZK353.10, W04G3.12, F48G7.8, C26B2.5, puf-6, F13H10.1, ztf-6, unk-1, cln-3.3, scpl-1, F09G2.8, C48E7.7, dct-17, rps-24,
F27D4.8, clec-257, F52F12.8, Y75B12B.11, C27D8.1, Y79H2A.3, F54C9.7, C09G5.13, C48B4.9, rars-2, C36H8.1, nlp-13, M04C9.4, srh-17, F12A10.8, mth-2, srh-206, ctps-1, mec-8, fmi-1, hhat-2, C36B7.5, C04H4.1, abhd-5.1, pept-1,
slc-25A10, wdr-60, lim-7, srh-142, iglr-1, srh-95, chin-1, ckb-4, unc-119, F02E9.7, M116.2, ZK909.7, R52.4, scl-24, cri-1, selt-1.1, W05H7.1, ZK632.2, T27A8.5, gfi-1, psa-3, pros-1, C26B9.6, C37H5.13, fbxa-154,
lmd-2, cox-6B, etfa-1, rtfo-1, cpg-8, txdc-15, ppfr-2, ZK856.5, Y102A5C.4, trm-1, ave-1, W03D8.5, C39F7.5, atf-7, R02F11.3, H21P03.10, oac-50, Y102A5C.2, T07C4.3, catp-5, srg-54, D1005.6, idpp-7, srw-36, aex-2,
his-55, H29C22.1, nhr-231, C27D6.3, T10H9.1, clc-11, H28G03.2, Y76B12C.3, F23C8.7, tbx-34, bir-2, srlf-14, ttr-36, npr-1, pkal-1, F58B3.6, rpb-7, str-130, flad-1, B0024.11, F07F6.8, ZK287.9, rpb-10, T28C6.7, Y113G7A.13,
elo-1, C14A11.5, Y53F4B.51, mlcd-1, F10E7.1, idpc-4, W04B5.2, lnkn-1, ZC449.8, pfn-2, H10D12.2, T28F4.4, Y69E1A.1, F13H10.8, top-2, nars-2, ins-7, pals-32, zer-1, smg-6, F26F12.4, unc-31, T21E8.7, csn-6, nhr-39,
eelo-1, ztf-29, ZC190.8, Y62E10A.6, hda-5, sri-73, rom-4, tat-5, T24C4.5, Y37A1A.2, nssp-54, K09H11.4, F30A10.13, npp-2, T06C10.3, dml-1, W04A8.4, unc-41, tub-1, Y38E10A.22, K03D3.2, hsp-3, Y49F6B.13, C55A1.11, T20D3.11,
osm-9, pepm-1, srbc-62, col-143, set-10, mel-26, F33E2.4, K09C6.8, pigm-1, Y45G5AM.4, vps-45, frpr-13, zhp-2, pas-5, C04C3.7, frpr-19, F42G4.2, unc-105, srt-68, F37A4.6, cgt-3, ttr-20, T07A5.7, F38E11.6, srw-108,
Y45G5AM.6, Y43F8C.9, F53H4.6, sri-54, dpy-22, ttr-43, cec-7, Y37D8A.8, Y65B4BL.4, F46H5.4, pde-3, C23F12.4, fbxb-13, immt-1, nlp-51, clec-252, ufc-1, perm-4, F15D4.5, sdha-1, nhl-1, R148.5, F59A1.11, F18C5.5, C05E4.15,
Y87G2A.25, F48D6.4, tac-1, cogc-2, unc-18, oac-31, pph-4.2, dif-1, srw-96, pals-28, ida-1, prp-31, K09H9.8, M03A8.3, cyp-35B2, C05E11.3, srv-25, mpst-1, srt-3, ttll-12, F25H2.4, R08C7.11, F17B5.8, srh-3, bath-4,
dyf-18, C50F4.8, T27A10.6, C15H9.2, T25F10.1, wdr-37, acd-5, T07C4.12, nprl-2, tsct-1, gst-10, gei-17, nep-7, gnrr-3, C39B10.5, clec-48, Y34D9A.8, Y44A6D.7, intk-1, clec-209, VF13D12L.3, F42E8.1, prp-4, pcyt-2.1, C14C6.5,
alh-5, ttr-27, T24D5.3, mrpl-55, fbxl-4, Y40H7A.4, K07C11.8, hmg-1.1, F56C9.10, F20C5.5, pas-4, gck-1, rbf-1, gst-31, set-20, sams-4, ssp-33, idpa-1, set-4, B0273.1, sru-28, str-30, gtnt-7, R02F11.1, txt-7,
lron-3, npl-4.1, tap-1, fbxa-40, ulp-2, C06A1.3, Y79H2A.4, K08D8.4, Y113G7A.12, T23B5.3, F15B9.11, F56G4.6, adh-1, C36F7.5, R10H10.7, ZC204.6, ZK1290.15, tba-2, F32B6.4, F46C5.4, grd-12, tra-4, col-142, Y39B6A.29, K04F1.9,
B0205.13, rsks-1, pha-2, srz-23, pho-14, F28B3.10, hpl-1, nemt-1, K02C4.2, cest-4, ulp-3, him-10, cyp-25A4, ikke-1, bath-13, hcf-1, K07A1.10, ceh-39, nhr-130, C18H7.5, F53A2.11, npr-23, abcf-1, gplb-1, wbp-2,
hel-1, K11H12.8, spig-1, emb-8, F36H12.15, Y105C5B.1418, C35B1.4, C06C3.12, C07A4.3, T02C1.1, C05B5.17, B0019.2, srg-53, emb-5, F09B12.5, M04C9.1, ulp-4, F48F5.6, meg-2, ZK1127.5, nep-9, par-4, C15C7.6, efn-4, calm-1,
Y59A8B.26, arle-14, lgc-32, cal-2, C34D4.10, Y7A5A.9, W08F4.13, egl-6, mlc-3, acly-1, C06B8.7, nlp-41, sra-3, srw-20, ZC21.10, F41F3.8, acbp-6, Y43E12A.2, sra-21, lgc-55, R04A9.1, nhr-259, oac-39, mltn-12, C17B7.3,
col-49, acs-12, nssp-25, T13C5.6, H35B03.1, B0272.3, T15B7.10, cnnm-4, xnd-1, ift-139, Y47G6A.22, arcp-1, C24D10.6, Y48G8AR.2, C36A4.4, fbxa-112, Y5F2A.3, D2024.4, nhr-253, srpa-68, clec-9, ptp-3, pal-1, R107.2, F02H6.6,
C44B9.3, srh-167, F22B3.5, C14A6.12, vha-6, W02D9.6, tag-180, szy-4, his-25, mel-32, F27C1.2, idha-1, W05B10.6, ZK669.5, F55D10.4, E03H4.4, B0361.11, rab-14, dsbn-1, zipt-2.4, kbp-3, twf-2, lys-1, M88.3, tnt-2,
grl-1, F44B9.2, F44B9.10, hot-8, ZK177.1, W03F9.2, rpi-1, hira-1, npr-16, Y26D4A.5, srh-113, nhr-133, ctbp-1, capg-2, ergi-1, trpp-9, F37C12.10, Y119D3B.14, srw-69, T09B4.8, F09C6.16, T04F3.3, sftb-2, snf-3, npr-13,
ify-1, T22E5.6, gpi-1, F28F5.4, tgn-38, cpr-3, T04F3.1, pana-1, ZC443.4, mlc-4, F46F11.8, pitr-2, coq-3, exc-12, B0041.8, lgc-4, grd-5, srh-104, scl-21, K10D3.4, ZK813.1, pqbp-1.2, ttr-10, W06G6.12, C56A3.4,
ZK858.6, swsn-3, ceh-33, srh-214, fbxc-58, anat-1, C55A1.6, srt-18, F20B10.3, unc-45, nhr-236, D2023.6, ufd-2, C46C11.3, K04C2.3, clec-229, fard-1, C46E10.9, fbxa-176, F11A5.16, C41A3.2, his-2, F41G4.7, twk-32, pmlr-1,
Y50D4B.7, fbxb-26, C56G2.9, scl-6, K03H1.9, R05D3.9, set-14, Y4C6A.3, Y62H9A.12, F01D5.1, ZC395.11, H20J04.1, srt-16, Y116A8C.44, nbs-1, R07A4.2, sre-11, osm-5, Y66D12A.1, dpy-10, R04A9.6, daf-36, F13C5.3, spr-1, F32B5.2,
sru-22, C14E2.4, ptpn-22, ttbk-7, mgl-1, abu-4, act-5, K04D7.6, csb-1, trm-2A, unc-26, pst-1, his-62, dhs-27, dhs-28, F46G11.2, ncx-2, dnj-22, irg-8, clec-84, K04F10.7, F37C12.14, F20D6.8, F07H5.10, znf-474,
T21D12.12, K06B4.4, spp-1, ZK546.2, sru-27, B0205.12, msp-59, pcs-1, C34C6.10, pab-2, rab-3, amt-2, klf-2, C45G9.6, mig-22, str-162, rps-16, R01H10.4, clec-24, mtm-10, C05C10.7, lgg-1, fbxa-136, srg-39, saeg-2,
C40H1.8, clec-219, K01A2.12, acy-4, K02E11.7, T09F5.20, F56A8.4, rpn-12, srx-3, 21ur-14777, nspb-1, mls-2, tbc-3, tag-96, srw-95, C05D12.7, soem-1, spe-21, Y39G10AR.11, irk-2, str-154, F11E6.9, Y43F8B.29, D2021.4, C50E3.15,
F26A10.2, K10F12.7, T05H4.3, fbxb-55, fbxc-52, nhr-12, zhp-4, F35E8.2, sap-49, ZK945.7, Y61A9LA.3, F32H5.3, str-120, T20F10.2, hst-3.2, clec-161, col-85, Y57E12AR.1, glp-1, T04D3.5, tftc-3, hlh-29, C01G10.18, ZC513.14, F15D4.4,
F39B2.3, gex-3, mog-3, Y105E8A.21, ptc-1, sma-9, dpy-19, C33G8.13, pals-33, F19B10.10, srh-228, C49C3.21, nssp-66, K08D8.2, zzz-1, puf-4, C48E7.6, C35A5.3, C38C3.6, Y71H2AM.11, fem-1, txt-10, plc-1, ugt-10, lad-2,
aak-2, dnj-16, C03B8.2, tph-1, eftu-2, pals-19, ceh-75, C45G9.8, C08E8.2, T25B9.5, pmt-1, rfc-1, hrdl-1, srh-252, Y54G2A.18, vps-51, srw-123, cfim-2, ndx-3, delm-1, str-106, T22F3.8, ugt-34, K11H12.7, Y23H5A.2,
Y105E8A.20, ccf-1, F14H3.9, ZK973.9, mrpl-12, act-2, F23B12.4, sra-33, mip-1, ZK1240.2, R102.4, Y54H5A.2, nxf-2, K04C1.3, F28E10.5, degl-2, R09H10.6, M01H9.3, dhs-14, znf-593, C29H12.6, 6R55.2, mut-15, W09B7.2, E02H9.2,
EGAP1.1, K10D11.2, C05C8.7, vkmt-1, sams-1, pcmd-1, ctl-3, Y38H6A.1, gst-30, dct-16, T26C5.4, cup-4, Y47G6A.26, F59A3.2, ZC434.8, sre-2, ZK218.8, T01C8.3, mpz-3, H04M03.11, C46G7.2, F13A2.5, K04G11.3, F23A7.5, F14F8.8,
W03C9.5, men-1, egc-1, lido-6, C49C8.6, Y75B8A.18, Y69E1A.3, Y55F3BR.11, tat-6, F18E9.7, hrpu-1, acs-24, hgo-1, ZK945.4, ubxn-3, F13E9.9, T28F4.3, gba-2, F38C2.1, tag-281, ZK418.11, rsp-1, srw-40, pei-2, mau-2,
F07E5.12, Y67H2A.10, cpt-1, C34F6.7, clec-191, pks-1, BE10.4, srbc-34, mtl-1, cct-7, Y73C8B.3, his-45, str-81, spg-7, srh-82, ddl-2, mpst-3, gtf-2H4, flp-28, mab-21, tir-1, nuo-3, C24H10.2, nhr-266, F02H6.7,
drr-2, dct-11, K03D3.5, F22B7.9, F43C11.1, mob-2, flp-17, elks-1, Y76G2A.2, K10F12.6, rnh-2, Y110A2AL.9, rom-2, bcf-1, F53E4.1, E03H4.2, srh-109, drh-1, tbc-14, cest-15, W10G11.2, clec-167, K04F10.3, piki-1, F12F6.2,
Y5H2A.4, B0454.26, eor-2, F17B5.10, mel-46, gtf-2H3, oac-14, igeg-2, flp-27, srab-7, npr-28, C14C11.1, F58H1.2, efl-1, T19B4.5, B0513.4, T06E6.1, Y39B6A.5, sra-1, ZK616.2, T27A10.5, gsr-1, C17G1.5, fbxa-63, W03F11.5,
D2063.1, F11A5.17, Y76B12C.4, scl-12, T10B5.3, ZK355.3, gar-2, F38B6.4, R09A8.5, imb-2, C06H2.7, mps-3, phf-15, coh-1, ZK1320.11, ftn-1, F27B3.8, F59B10.6, glb-22, fmo-5, ccch-3, srx-43, col-176, rab-6.2, nspd-10,
R10D12.15, set-17, ZC190.2, F59F5.7, F52E10.3, Y54G2A.44, W10G11.19, rabr-1, F07B10.4, egrh-2, C17F4.11, ttbk-3, F15H10.12, elli-1, mlc-5, mzt-1, mpst-7, hinf-1, T16G12.8, ckk-1, T08H4.2, mrp-4, kbp-5, dpy-9, E01G4.5,
mrps-17, pgm-1, Y57A10A.27, tag-191, alh-2, vamp-8, srt-55, acr-3, hda-1, ZK632.4, F07G6.8, pek-1, hda-3, Y39H10A.5, Y66D12A.30, cul-6, srr-9, K01A11.1, mocs-1, T07G12.2, blos-8, clec-181, dhs-17, F21A3.11, cht-2,
Y18D10A.3, nhr-150, zfp-3, ril-1, clh-4, lys-8, nsph-3.1, sqst-1, K06A5.3, C41G7.7, Y43F8B.13, ZK228.10, abu-15, F56H9.6, apd-3, smu-2, F09G8.5, srh-28, ugt-30, sea-2, srm-3, dpf-1, rfgp-1, C53D5.3, C17F4.8,
Y18D10A.23, ceh-87, C34E10.10, Y54G11A.2, Y18H1A.2, vha-8, dpy-14, Y53C10A.6, cky-1, thoc-1, nhr-81, F56B3.11, srh-185, tbg-1, hcp-4, srf-3, F46H5.2, tag-97, T13F3.9, thoc-7, Y94A7B.11, F54D11.4, fbxa-127, dnj-9, Y71F9AL.8,
agr-1, clh-3, Y59E1B.2, ccpp-6, F22E5.9, F43H9.4, cpt-6, sym-2, taf-8, rpac-40, gpd-3, xtr-2, spch-2, AC8.10, lst-1, T28A11.19, F54H12.7, mig-32, sri-51, tre-3, F13A2.6, daf-16, pqn-91, R04E5.7, C24G6.8,
cdc-48.1, C39E9.8, mtm-3, pzf-1, pqn-74, Y47C4A.1, pnp-1, C18H9.6, F58E6.13, pcn-1, cpg-19, gtnt-45, clec-91, srg-19, D2007.3, gur-3, mdt-9, Y55F3AM.13, clec-143, suds-3, Y58A7A.5, F01G10.9, dpy-6, rsr-1, Y75B12B.1,
toe-1, C44H4.8, teg-1, C52B11.5, vps-26, chk-1, mfsc-1, str-231, smc-5, miro-1, epg-6, T21C9.13, unc-15, Y9C9A.5, syd-9, T22B7.3, srz-14, mom-5, hpo-29, col-182, smcl-1, mep-1, mpst-6, lsy-12, nadk-2,
trx-1, plg-1, spex-2, uso-1, btb-9, rps-15A, parn-1, unc-29, C31H2.3, agef-1, W01C8.5, C05C12.1, clec-193, C29F7.10, syx-7, C15F1.2, T16G1.6, str-240, K03A1.4, K10D2.5, EEED8.12, Y48E1B.8, ebax-1, hosl-1, R09H10.2,
nhr-25, msp-19, frpr-18, cfim-1, F55E10.1, rsp-5, col-139, ags-3, ippk-1, F58G1.13, srv-32, pdi-2, set-23, aqp-1, C46F11.4, eif-6, col-52, xrn-1, F58F6.5, samp-1, mpc-2, tsp-10, ceh-86, str-18, sre-48,
C08F1.8, C55C3.6, T01H3.3, cdh-12, srab-10, Y39B6A.37, bcmo-1, B0496.2, T21B10.4, Y51A2D.8, srw-121, F46A8.3, dmsr-11, W10G11.17, mbk-1, Y42H9AR.1, C27D8.2, Y39B6A.13, avr-15, faxc-1, W02C12.2, lmbr-1, C10C6.13, B0563.10, rege-1,
tns-1, ndx-1, math-13, D1081.5, W07A12.8, pqn-35, C45G9.9, spe-48, Y37A1B.7, ddo-2, C47F8.5, tag-52, tatn-1, F35F10.5, W05F2.4, F30F8.1, F22B5.6, dsl-3, fbxa-106, vps-33.1, ima-3, arrd-22, nfx-1, sek-6, pitr-5,
dcaf-13, lin-35, Y53G8AM.4, lon-3, F18E2.15, npl-4.2, ran-3, K10H10.10, F58G6.3, F56A4.2, C10C5.5, B0280.11, ppat-1, vab-3, idhb-1, W02H5.2, wdr-12, col-17, Y73B6A.1, acbp-5, Y75B8A.8, kcc-3, nas-29, rpl-36, F46C5.9,
cpg-24, eel-1, ZK1058.9, snn-1, T19D12.9, W01A8.6, bath-36, F38A1.8, T23F2.3, gpdh-3, lurp-3, Y69A2AR.28, ttyh-1, T05D4.2, F22E5.20, rpl-11.1, cutl-27, gcy-22, Y37E11AL.4, F53A2.3, prdh-1, clh-2, atic-1, C55A6.4, str-174,
skr-2, rcor-1, K11E8.7, F46G10.4, F52B11.5, thn-1, dod-3, tra-2, tba-5, ppfr-4, F55G1.7, lips-5, C23H4.8, irld-23, srw-89, pigo-1, slt-1, F43C11.10, F59B2.12, stau-1, Y53F4B.11, nhr-67, kbrl-1, W09H1.4, srh-277,
R148.3, ZK1320.13, ing-3, F41B4.1, Y53F4B.19, F41H10.12, B0432.10, Y57G7A.6, T26E4.9, K11D12.11, pqm-1, ZK669.2, gldi-8, F45E1.2, srbc-22, C32E8.12, F54H12.5, inx-10, gld-3, col-93, W04H10.1, T25G12.11, his-46, W03D2.6, sulp-1,
rpl-26, Y92H12A.2, chil-9, gpd-2, par-3, clc-15, gpr-158, str-55, D1007.10, F19C7.4, tag-293, F26F4.6, F12A10.6, yju-2, C52E2.2, F16B12.4, bath-44, wrb-1, nhr-128, cts-1, C45G9.14, sphr-1, ptp-4A2, srw-139, F13D11.4,
Y105C5A.1270, gpr-1, adk-1, srlf-31, srlf-33, gmap-1, W01D2.6, mce-1, Y47H10A.5, mtss-1, hum-6, idpp-11, stdh-1, F34D10.9, Y41D4A.7, T22F7.3, alg-2, C35A11.2, dod-21, F15B9.8, B0563.18, F11C1.9, D1044.4, srsx-22, trh-1,
him-5, F19F10.11, clec-101, Y105C5A.1273, scrm-6, clec-169, vhl-1, C30F12.4, srh-97, nhr-268, T05F1.15, apm-1, swt-4, K07C5.2, srsx-3, F52G3.1, sri-65, ZC239.4, nlp-69, figo-1, srxa-16, R11A5.6, Y45F10A.7, R07C12.3, F57G12.1,
D1046.4, txt-12, R10E12.2, F25E5.9, C33G3.6, C24A3.2, kin-30, W07B8.3, ZK666.8, C50C3.1, dna-2, tag-335, cars-1, Y45F10D.6, ZK1193.3, eak-3, R106.5, ceeh-1, T28C6.10, npr-43, nhr-91, C26B9.1, fbxc-43, F21A3.3, tmed-1,
rpi-2, gcy-12, rpl-3, spe-12, F41B5.12, set-24, nhr-31, flp-2, C01G10.6, F44E2.3, ltd-1, C24H12.4, F54C9.3, F35B12.10, elt-4, his-72, adt-2, lagr-1, C35C5.9, sra-25, F49C12.4, VB0395L.1, F49F1.5, F13B6.2, vap-2,
egg-1, drh-3, F25H9.2, ent-5, math-6, C24H12.12, C04A2.15, ldp-1, srlf-32, R11G10.4, ast-1, unc-47, Y37D8A.25, try-12, sul-2, grd-14, F35G2.1, F47C12.1, K08B12.3, col-37, srt-31, ZK856.7, hlh-16, T10C6.7, clc-3,
Y51H4A.2, T25G12.13, Y39D8A.1, Y51H4A.13, elp-1, txt-9, zyg-1, glam-2, R07A4.3, srx-59, unc-54, dscc-1, rbg-3, nhx-3, Y106G6A.4, math-31, F09G8.7, otpl-2, H01G02.4, unc-73, F55E10.5, M151.1, B0416.11, nac-2, suox-1,
F21D9.2, ptr-8, Y47D9A.1, cdf-1, Y4C6A.4, ipla-1, cdk-9, ttr-4, C07D10.1, phkb-1, F36A2.7, mppa-1, C27A2.8, lst-6, ceh-34, best-8, M03D4.4, Y38C1BA.4, M60.7, best-26, W03G1.8, C09G4.4, sem-5, F41C3.8, K02E7.10,
irg-6, H10E21.4, T05C1.3, ints-4, idh-2, Y54G2A.73, F07B7.2, F58H1.6, C24H11.2, dhod-1, gcna-1, mrpl-40, C01G12.13, rtel-1, Y69E1A.4, K08E4.8, csn-5, Y43F8B.18, H03E18.2, F59C12.3, zip-5, lir-3, fbxc-42, npr-27, tag-244,
Y38H6C.13, pges-2, nhr-58, nssp-82, ifas-3, C50F2.1, mrpl-2, clec-259, chil-21, kin-36, T06D8.10, nas-18, F35H8.4, warf-1, nssp-90, Y54E10A.11, clc-31, K10G9.2, T27A8.7, ztf-27, R03G8.3, T26G10.4, tag-342, F37D6.3, set-25,
irld-63, lin-33, smc-6, ins-19, bgnt-1.5, C01G10.7, nlp-20, Y77E11A.12, clec-124, Y80D3A.8, hum-4, symk-1, K02F6.8, sip-1, Y41C4A.11, Y65B4A.8, prel-3, wago-11, F54F7.2, xol-1, T26G10.8, T23B3.6, C01H6.3, T22B7.8, myo-3,
str-116, Y39A1A.21, rnp-8, pus-1, K06H7.7, wee-1.3, C16A11.4, Y53C12A.10, F09B9.5, ttll-11, srx-23, C05C12.4, sap-140, C30F12.5, hal-2, C05D11.1, ZK470.6, col-14, Y43C5A.4, nhr-237, T12E12.6, wee-1.1, rde-8, C06E7.88, cdl-1,
F58H1.8, gopc-1, ndua-7, lys-2, M01G4.1, sir-2.1, Y71G12B.7, anmt-3, dock-11, K02E10.6, C29F9.2, C01G12.16, swt-2, Y119C1B.10, skr-15, vnut-1, dnc-5, ttr-53, lpin-1, Y39A1A.16, rnh-1.0, syp-3, cul-2, nhr-202, ruvb-2,
spig-12, C43E11.12, pgk-1, F53A3.1, coh-3, comp-1, nhr-50, ser-1, nlp-79, flh-2, C13A2.3, ddx-19, C54F6.3, nxnr-1, srd-50, aqp-3, spe-41, pugs-11, T10G3.2, C08F11.17, C48B4.3, C12D5.4, Y22D7AL.10, dct-7, gbb-2,
C16D2.3, maph-1.3, srsx-30, ndc-80, rap-3, H40L08.2, F02A9.1, K10C9.1, ubr-1, T26H8.4, F13E9.5, anmt-1, sfrp-1, fbxa-100, F56A4.12, B0491.6, T09B9.4, C09E7.6, T05A1.5, C26D10.3, C33A12.3, camt-1, bath-1, ZK1240.4, C13A2.11,
mls-1, T04A11.4, T22B11.3, fbxc-55, F52E1.17, F44A6.5, W02D7.6, gar-1, try-3, M02D8.3, F19G12.3, M05B5.7, sec-5, nhr-221, smrc-1, srab-8, Y41E3.461, aaim-1, sup-35, rap-2, let-611, C03A3.3, B0244.10, str-188, C01F6.14,
cyp-34A7, B0280.2, sri-57, oig-3, stam-1, C33D9.10, far-2, gpx-5, Y46D2A.3, F48A11.2, srx-39, kin-10, trr-1, R10D12.8, Y73C8B.5, srh-139, F28C6.10, ZK402.2, srt-48, C34E11.4, Y43F8B.10, vhp-1, mlt-11, del-5, K02E10.5,
icp-1, daf-28, Y82E9BL.19, ciao-2B, pap-3, T28C6.5, npr-20, C56C10.9, C41D11.10, efn-3, mrpl-20, col-50, F59A1.13, jmjd-3.3, marb-1, F40B5.2, rps-12, K04C2.2, duox-2, C15H7.3, mrps-9, col-141, F38H4.16, nspg-4, R03G5.6,
col-20, ZK1236.1, pugs-9, pcp-3, cyp-25A5, rom-3, exc-1, str-207, tsp-14, wbp-4, rnp-6, T28H10.2, bath-23, Y43F8B.2, T01G6.10, F27B3.5, C36B7.4, Y57G11C.30, E02A10.3, dph-6, B0281.4, T25B6.5, tgt-1, Y45G12C.16, pcf-11,
glb-32, ZK813.5, mltn-5, F56D5.9, flp-3, Y45F10B.13, dhfr-1, Y105E8A.27, F45F2.9, fbxa-31, C18D11.10, srh-30, abts-1, agxt-1, ZK1240.11, smu-1, magu-3, npax-1, BE10.5, wht-8, hyl-1, Y105C5A.22, ccch-1, C07B5.8, T11F9.13,
ZK822.10, fah-1, rac-2, clec-239, Y57G7A.8, C23G10.5, his-12, Y55F3C.10, H25P06.5, ttr-24, fau-1, F28C1.3, B0361.3, W09D10.5, chw-1, Y6E2A.10, dgk-3, lin-5, scvp-1, srd-38, ari-1.2, F59E12.6, rps-21, mrpl-34, K12B6.6,
F11G11.5, C48B4.11, C11G10.2, spsp-1, C35B1.8, Y105C5A.15, dap-3, mag-1, Y105C5A.1274, T15B7.14, C16E9.1, cpna-2, W01B6.3, gtnt-12, trm-61A, Y82E9BR.10, Y17G7B.8, ubr-5, K11E4.6, dsl-2, glb-10, C08D8.1, C02D5.4, Y38E10A.20, atf-6,
Y54G9A.5, T13F2.4, C13A2.7, irld-29, aqp-10, tag-151, bath-28, srh-265, grl-4, snt-2, prhg-1, F56C4.4, C34C12.9, pig-1, C41D11.4, Y47H10A.3, dkf-1, Y51H4A.936, ugt-50, C46C2.7, srh-102, clik-2, F10E9.11, ndua-13, aagr-4,
sri-31, srw-122, unc-62, Y105C5A.508, prde-1, clec-56, lmp-2, srsx-12, C40H5.2, T18D3.9, F13B6.3, F26D11.2, C28H8.2, nssp-58, dbd-9, Y47D7A.3, dhc-4, Y59C2A.3, lsy-2, Y54G11A.9, F53A2.1, F32A5.4, Y37E11AL.9, cebp-1, R06F6.12,
larp-1, Y61A9LA.10, ZK1321.1, sre-20, glo-1, nep-12, C17G10.7, Y95B8A.6, W07E6.5, hse-5, T28C12.6, lat-2, crtc-1, T19H5.7, nspg-9, C50F4.1, pals-40, F33C8.2, F57H12.6, pid-1, cul-1, nhr-275, Y57G11C.7, Y55F3C.4, sysm-1,
ugt-28, cblc-1, B0250.7, vps-13D, oac-26, nep-1, fbxa-195, oops-1, try-9, inx-12, plx-1, dkf-2, T20D4.15, C25E10.5, Y51A2A.12, F28H7.3, nssp-2, F41G3.6, F33E2.7, F35C11.5, sop-3, pbs-5, C01B7.3, irg-5, Y44A6D.6,
F18E9.1, F28A10.7, spe-15, fbxa-37, rpb-4, srh-166, clec-189, F35E8.1, best-11, cog-1, sru-20, Y24D9A.7, dlc-1, ahsa-1, pitp-1, K10H10.7, F21C10.7, tbx-38, gnrr-7, R09E10.8, T02E9.5, fbxa-92, T08G5.9, abf-5, C16C8.5,
daf-5, nhr-101, srw-103, ndub-11, spe-8, hda-4, cyp-36A1, cpna-4, cnt-2, spig-4, anmt-2, Y42A5A.1, F44B9.5, nspg-6, F47B7.6, clec-80, fil-1, T23D5.3, enee-1, spn-4, F39G3.4, ucr-2.3, wrt-7, Y60A3A.25, gras-1,
srx-122, F13H10.9, deb-1, egl-30, dao-3, mekk-3, ceh-7, K06A9.3, air-1, F26F4.5, D2085.7, sru-31, cul-3, clec-96, lgc-54, H41C03.1, ell-1, ZK1098.2, C10G11.8, Y102A11A.1, ZC443.2, cmtr-2, nlp-101, clec-32, chdh-1,
F20G2.5, dli-1, C15H9.4, Y59A8B.24, T27E7.1, cld-1, F47G9.6, col-63, F13A2.4, hic-1, amx-2, F07B7.8, Y71A12B.12, F22H10.5, arrd-14, fkh-7, sel-2, srw-84, sptl-3, ife-3, sre-4, fbxa-113, Y110A2AL.3, etfr-1, aap-1,
F15D3.4, srlf-36, F53F4.2, clec-108, T05B4.12, del-9, M04D5.3, Y68A4B.3, Y39G8B.10, noa-1, Y41G9A.10, ZK154.4, nhr-210, K09H11.10, T04D3.8, pfs-2, fbxb-88, T02B11.9, atg-18, F20D1.3, eya-1, itr-1, dgn-1, sftb-6, R10H10.3,
F30A10.2, fbxb-17, col-164, C55A1.7, zyg-11, cyp-14A4, F11C7.6, M03F4.4, C08F8.15, F16B4.6, twk-13, F36A2.9, cal-5, srz-67, R151.4, F27E5.8, hpo-26, F15G9.1, epg-7, pgp-12, srj-10, F38A1.9, F37F2.2, K05C4.7, T05C12.8,
F21D12.3, ZK131.11, F32A7.8, srg-56, str-82, igcm-3, eelo-2, him-8, Y45F10D.2, C05E11.7, ref-2, C34E11.7, evl-18, tbc-18, fbxa-126, luc-7L3, unc-130, C05C10.5, nifk-1, skr-9, eea-1, exos-1, bath-40, ipgm-1, npax-3
